GO0032934 sterol binding
Homo sapiens, miEAA, miRWalk GO mature

microRNAs (9):
hsa-miR-335-5p hsa-miR-769-5p hsa-miR-324-5p hsa-miR-484 hsa-miR-26b-5p hsa-miR-15a-5p hsa-miR-1260b hsa-miR-16-5p hsa-miR-328-3p
